# Histone H3.3 complex

Organism: Homo sapiens
Source: Harmonizome dataset CORUM Protein Complexes
Set type: protein complex
Association: protein-protein complex associations from curated complexes
Measurement: association by literature curation

Genes (9):
- ASF1A (anti-silencing function 1A histone chaperone)
- ASF1B (anti-silencing function 1B histone chaperone)
- H3-3A (H3.3 histone A)
- H4C15 (H4 clustered histone 15)
- HAT1 (histone acetyltransferase 1)
- HIRA (histone cell cycle regulator)
- IPO4 (importin 4)
- NASP (nuclear autoantigenic sperm protein)
- RBBP4 (RB binding protein 4, chromatin remodeling factor)

Link: http://mips.helmholtz-muenchen.de/genre/proj/corum/complexdetails.html?id=1150
